# Lymphoblastoid BTO:0000773 X126.126 HM31.GM12878

Organism: Homo sapiens
Source: Enrichr library ProteomicsDB 2020
Set type: proteins with high abundance in a cell line or tissue by mass spectrometry
Resource: https://www.proteomicsdb.org/

Genes (613):
TMCC3, LRRC14, TRADD, PIK3C3, SLC1A3, PSMG2, GTSE1, BECN1, TRPV2, USP24, RAB11FIP1, CBR4, IFNGR1, WAPL, CDT1, ZC3H18, KANSL2, DAGLB, TCERG1, LANCL2, PRDM2, COPS8, PHF12, KIF14, PUS7L,
NFKBIE, FXR2, RABEP2, AGAP2, LARP6, TERF2, TRERF1, FUT8, HEATR3, IKZF2, STAG2, PRRC2C, SREBF2, PHF10, INTS1, PIK3C2B, WIPI2, ADGRE5, IGHV3-20, STX17, GSPT2, MAPK12, NCF4, MAGT1, ORC4,
TBC1D17, MANSC1, AHCTF1, REST, VPS33B, ANKRD13A, DCAF13, ADRM1, CRACR2A, ANKRD52, SEH1L, TCF20, ARFGEF2, NDEL1, SETDB1, FAAP100, PLEKHM2, CCDC86, SLC4A7, STARD13, SLC7A6OS, PSMD6, MRPL34, ADPRS, FANCD2,
HLA-DQA1, JTB, RHBDD2, TRAF1, BOD1L1, BCL7C, WDR59, RPAP1, FAF2, CIAO1, LIMA1, E2F4, MTF2, ZDHHC5, CEND1, ARFGAP2, XPO6, IPO8, TAPBP, ASH2L, MKRN2, PCID2, GSK3A, PRKAA1, NDUFC1,
METTL14, MALT1, EXOC3, NDOR1, STX12, NUDCD3, APIP, LIMK1, H2AC21, PPP4R3B, TRIM26, MRPL47, ACBD6, VMA22, MAP4K1, CPSF2, MARK2, SMAP1, SLC16A10, PFN3, PPP2R5A, ANKRD44, TNFSF11, USP48, LZTR1,
BCL2L13, NSA2, MEFV, APOBEC3C, UBE2D1, RRP8, C17orf75, MYOC, SLC12A6, UTP6, GTPBP3, MMAA, DRG1, TFE3, RBBP6, STAT2, PTEN, PELO, COPG2, NEURL4, MRM1, CIRBP, FKBP15, KTI12, SNX5,
TRRAP, SEMA4D, SARM1, AP3B1, COQ3, SAFB2, PHF6, URB1, XPO4, TNFSF9, CUL1, CHML, BAIAP2L1, NSRP1, USP40, REL, AGAP3, HS2ST1, CASP7, SBNO1, TBL2, ZFAND1, CCDC28B, ZNF512B, SMNDC1,
THAP11, MRPS23, DOT1L, INTS2, GTPBP6, FANCI, MYH11, AP1M1, XRCC1, SPRYD4, GGA2, PDSS2, DOCK7, AGA, UTP3, LPCAT4, DPH5, ZBTB2, TRAPPC3, LIPE, DHRS1, OSBPL7, ZFHX3, PSD4, MIF4GD,
UBA52, CCNY, MYO19, UBE2J1, INTS7, NOP14, WDR4, MRPL3, TTC21B, RAB22A, KDM5C, NADSYN1, ILKAP, TRIP12, LYST, ATF3, EVI5, SUMF2, ELP6, CMTM6, IK, MRPL30, RER1, GIMAP6, METTL15,
INTS8, UCHL5, COQ9, PTPN11, NCLN, H6PD, POLR2D, NSMCE4A, SIK2, NGLY1, SPATS2, GPN1, NXF1, NUP205, KNSTRN, YY1, ZNF668, USP3, ZBTB1, PPP1R16B, COQ6, ITGB8, B4GALT1, GOPC, AHDC1,
CCNT1, MRE11, ACSL1, MRPL40, ELF1, ANKRD11, NME7, PRPF38B, PRCC, EPM2AIP1, QTMAN, CPNE3, DMXL1, MRPL1, KDM3A, PRPF6, MTMR9, CLASP2, C19orf47, CRIPT, PHF14, DPP9, SETD1A, CDCA7, DNAJC21,
GPR107, ZC2HC1A, ZWILCH, ANKRD28, SOAT1, XRN1, SH3BP4, DPCD, CASZ1, CCNA2, HSD17B7, OSGEPL1, SLBP, MRPL35, MRPL57, SF3A2, POLR2F, SRFBP1, MTPAP, USP18, MRPL54, SP1, SASH3, PLEKHF2, UBE2C,
PAN2, ZNFX1, TMEM147, MPHOSPH10, NDUFA7, FIBP, NCSTN, PDE12, ENPP4, MT-ND4, AKNA, PDCL3, NGDN, KIF7, PANK4, ABCB10, GPATCH8, GIT1, PRKD3, C3orf38, PCM1, IKZF3, ATAD5, NDUFA10, H1-5,
HPS3, BCS1L, ALMS1, RUNX3, FYTTD1, GTF3C5, STS, THUMPD3, FMR1, INPPL1, SNX14, RGS14, DCAKD, ELMO2, LYRM4, GATAD2A, GNE, CTU2, BCOR, CUL4A, MAP7D3, GALNT2, SENP6, ANKIB1, SLC39A11,
SP100, USP28, TRABD, RGL2, BRCC3, CDC34, RPL7L1, MEF2D, BLMH, RPRD2, PPP1R12C, GTF2IRD1, PANK2, TEFM, HSPA4L, CDC73, NAA40, MIMS1, CCDC61, NOL12, SIRT2, CD70, IQSEC1, TBC1D13, RIOK3,
RAB3IP, MRPL58, ELK1, TNFRSF8, MORF4L2, NR3C1, PPP2R5D, LATS1, PEX14, MTMR14, IPO11, STAP1, ZWINT, UTP14A, GNB3, LPGAT1, FAM133B, POLD3, COMMD2, RCSD1, PPP6C, ZFYVE26, RAB38, RASSF2, MRPL2,
SCIMP, SARS2, TMEM192, CNOT2, LAT2, CDC16, STAU2, LMTK2, NSMCE1, EXOSC9, MAP4K2, MYCBP2, SPG7, TMCO1, PREPL, ATP2B1, CASP9, RBM33, TAX1BP1, TRIT1, MALSU1, DTL, TRMT1L, GPR15, ABCF2,
CBFA2T2, SLU7, ZFPL1, KDM2A, ARMC6, NELFCD, RNASEH2A, YEATS4, GYG1, JUND, CHD1L, ERCC4, MTR, NUDT18, MRPS2, DENND1A, MICAL1, ATP6V1H, UPF1, PPIG, ALG1, DST, TTC9, DNTTIP1, PHF21A,
IFT74, ARIH1, FBXO11, TNRC6C, PDXP, PIK3AP1, RTEL1, TBX3, SLC35B1, DIS3L, SLC19A1, DDX19B, NARS2, RNF146, CUL4B, NFYC, CSPP1, DNAAF2, MLYCD, EDC3, FBXO4, SNRNP200, CKAP2, KRIT1, ACAP1,
MON2, FRG1, GMPPA, SLC15A4, SEC24B, RBL2, RECQL, WWP2, SPAG1, BARD1, CLEC16A, MAST3, YTHDF2, DCUN1D1, NFIC, PLD1, METTL2B, AP4E1, IDE, WDR3, UEVLD, SGPP1, TFDP1, MED24, KLC1,
NCBP1, FHIP2A, LIG1, TOPAZ1, INPP5B, USP34, SPATA2, THYN1, STAG1, PNPLA4, MAP2K3, HERC1, GPAA1, NUP133, SLC35E1, ADO, NAT10, ANKHD1, TTC3, DNMT1, URB2, RBM28, SLC2A5, TOP2B, ELOVL5,
MRPL32, FARSB, TSFM, POLI, PTCD3, EPC2, TBCK, BTAF1, OGFOD1, AGL, RMND5A, LTV1, DNAJC11, GGA3, FCER1G, S1PR4, TNRC18, KDM6A, TBC1D5, ARHGAP39, BCKDK, GPCPD1, VEZT, MED20, RPS4Y1,
SPG11, SELENOT, RWDD2B, STAMBP, SYVN1, RAPGEF1, CLASRP, ZDHHC13, DSN1, TACC1, PRKACA, PPP6R1, DPF2, NKTR, NUP88, RRP1, SLC9A7, PDS5B, ZCCHC9, DAPK1, ARGLU1, TBC1D4, CCDC93, SREK1IP1, ZCCHC4,
CWF19L2, PWP1, PLXNA2, ZBED1, GATAD2B, RAPGEF6, NDUFA11, CD86, ATXN10, WDFY2, RBM39, CYB5R4, SAMD9L, NSD1, TOPBP1, MRPS16, SENP1, YIPF3, ADAT1, EPC1, CCP110, GOSR2, FSAF1, PCYT2, APC,
GPHN, PPP1R12B, IGHM, RBM17, CAMKMT, TPCN1, RNF20, FBXO6, ACAD8, C4orf36, CTDP1, TUBGCP4, SSBP4
